Organism: Homo sapiens
Source: ChEA3 tissue library, cervix
Content: genes co-expressed with the factor in samples of this tissue

Co-expressed genes (300):
OLA1P2, ZNF439, ZNF829, ZNF540, PTPN7, RSPH3, DYNC2LI1, COL9A1, RP11-229P13.2, POLN, SLC30A8, SULT2A1, CELP, ZNF677, HERC2P8, RPS11P6, SNX29P2, HERC2P5, ZNF20, TLR7, ZIM3, AC092933.4, TAF8, LRRC37A5P, GUSBP5,
MYL10, GP2, ZNF432, ZNF487, PADI4, SLC36A2, ZNF250, RP11-648O15.1, GFRAL, FREM2, CEP112, GDF5-AS1, CPAMD8, CTB-134H23.3, CRCP, RP11-74M13.4, RP11-2I17.1, ATP1A4, UGT2A1, PDE1B, KNG1, RP11-302B13.1, CA5A, XXBAC-BCX105G6.12, EXD1,
AC098614.2, DZANK1, NPAP1P2, OTUD6A, INSL3, USP9Y, COX18, NOTO, NBEAP1, RP11-457M11.6, C6orf141, TTLL10, IPO5P1, NOS2P3, ABCC13, RP11-1016B18.1, SKA2P1, SLC19A3, ZFP2, CLCN3P1, BHMT, GNGT1, RP11-153M7.3, IFT22, RP11-58E21.1,
DEPDC4, CYCSP35, OR7E21P, OPA3, ZIC4, SNX18P14, AC126365.1, CH17-125A10.1, MYH4, RAC1P4, FAM197Y2, KRTAP5-4, MYH13, AC068044.1, RBMXP2, MCHR2, AC074019.2, RP1-140J1.4, ATP12A, SPTSSB, RP11-262D11.2, HNRNPABP1, AC027612.3, KRT18P51, KRT8P24,
CCDC60, DMGDH, WDR17, ZNF101, RP4-673D20.3, RP11-417N10.5, SNX18P12, CFAP299, GSTT4, HNRNPA1P43, HAVCR1, PPIAP13, RP11-231P20.6, RP13-198D9.4, CLN8, SYT5, LGALS14, CTD-2349B8.1, SLC39A5, DMC1, RP11-805F19.4, ZNF99, PPP1R14BP2, ZNF875, NLGN4Y,
GLYATL2, LAMB4, RPL12P42, SMIM22, SUN3, TRIM69, ZNF716, SUCLG2P4, TBXA2R, DSCAM, NOXO1, AMD1P4, CTB-50L17.14, PRORY, PMCHL2, ZSWIM7, LRRC43, COL28A1, RASL10A, GFRA1, RAMP3, SEPTIN14, BCAS4, GOLGA2P9, WFDC11,
TEKT3, AL354828.2, RGS11, P2RX2, NRROS, TUBA5P, CCDC144NL, FAM180A, AIRIM, BDKRB1, EPHA10, WDR93, EEF1A1P5, CCDC24, AC138517.6, RPLP0P2, NPM1P27, AC136289.1, TBC1D27P, ILKAP, VSIG1, RELN, KCNA7, AS3MT, SHANK2,
PNLIPP1, PCP4, SVIP, RNF223, IQCN, SSTR2, RAB36, RP11-542C16.2, C2, GNRHR2, LRMDA, NRL, RP11-553P9.1, RPH3A, RP11-597D13.7, KCNG4, CTC-429P9.4, CNTNAP2, RP11-756P10.3, PCDHA9, GPR4, DNM1P46, LLNLF-173C4.1, PKNOX1, NSG1,
MRO, NIBAN3, CCDC27, MBD5, TMC1, FHIT, DTWD2, ILDR1, KBTBD12, KRT8P18, MTFMT, AC145141.1, LY6G5C, CCDC28A-AS1, GABPB2, LRRTM4, FTLP10, RP3-499B10.3, TNFSF14, ARHGAP42P4, AC004076.7, SRP72P2, AP006285.1, AP006285.2, TMEM266,
POU5F1B, MITD1, ZNF321P, TRIM61, CFAP107, CDC5L, CLUL1, TIPE3, KRT8P11, DCC, MAGEB10, BCAS1, SLFN12L, CCDC150, SHH, MTND1P10, TSLIG3C, CYP2B6, FANCD2OS, TRAPPC4, FSD1, CLEC1A, UGT1A1, CLEC3A, ABHD1,
PLEKHM1P1, CHRNA3, AC000089.3, RP5-1000K24.2, KCNJ16, KANK3, GRAMD4P3, ZNF461, LRRC25, NAP1L1P1, AK7, FAM221A, ZNF114, AC009967.3, FBXL18, LMX1B, DLEC1, GCC2, SLC44A4, ZBTB8B, TRUB2, PCDHGA8, DEMA1, CATSPER2, SAR1B,
AC111200.2, RIMKLA, GTPBP10, HMGB1P39, ZNF264, IL17RE, TFF1, CCDC141, GTF2IRD2P1, ACSBG1, PCDH11X, TRPV1, PANO1, PLA2G4D, PPM1D, TSPAN19, ZNF70, KCNJ6, TMEM86A, AGXT, AC004953.1, C1orf50, TBC1D22A, RP4-701O16.5, PPM1K

Transcription factor: ZNF726 (zinc finger protein 726)
